Organism: Mus musculus
Source: Mouse Genome Informatics, Mammalian Phenotype annotations of single-gene genotypes

Genes whose perturbation gives this phenotype (4):
- Efemp1 (epidermal growth factor-containing fibulin-like extracellular matrix protein 1): Efemp1<tm2Lmar>/Efemp1<tm2Lmar> PMID:17872905
- Sfn (stratifin): Sfn<Er>/Sfn<Er> PMID:479550
- Shroom3 (shroom family member 3): Shroom3<Gt(ROSA53)Sor>/Shroom3<Gt(ROSA53)Sor> PMID:10589677
- Slit3 (slit guidance ligand 3): Slit3<tm1Dor>/Slit3<tm1Dor> PMID:12702769; Slit3<tm1.1Dor>/Slit3<tm1.1Dor> PMID:12702769

Phenotype: herniated intestine
protrusion of any portion of the intestine from its normal anatomical position
Identifier: MP:0005155
Synonyms: intestinal hernia; intestinal herniation
Parent terms: is a abnormal intestine morphology
